Relations of Homo sapiens CTLA4 in curated interaction databases, through Pathway Commons

CTLA4 interacts with ABCD1 (BioGRID) [PMID 33961781]; AGPAT3 (BioGRID) [PMID 33961781]; AGPAT5 (BioGRID) [PMID 33961781]; AP1M1 (HPRD) [PMID 9812899]; AP2M1 (BioGRID/HPRD) [PMID 9200449, 9812899, 11583591]; B4GALT5 (BioGRID) [PMID 33961781]; BCAM (BioGRID) [PMID 33961781]; BLZF1 (BioGRID) [PMID 33961781]; BMPR1A (BioGRID) [PMID 33961781]; C15orf61 (BioGRID) [PMID 33961781]; CAPN15 (BioGRID) [PMID 33961781]; CD274 (IntAct) [PMID 20587542]; CD80 (BIND/IntAct/BioGRID/HPRD) [PMID 7545666, 11279502, 15610849, 20587542, 21982860]; CD86 (IntAct/BioGRID/HPRD) [PMID 11279501, 21982860, 25241761]; CDON (BioGRID) [PMID 33961781]; CTXN3 (IntAct/BioGRID) [PMID 32296183]; CUEDC2 (BioGRID) [PMID 33961781]; DENND6A (BioGRID) [PMID 33961781]; DEPDC1 (BioGRID) [PMID 33961781]; DGAT1 (BioGRID) [PMID 33961781]; DNAH14 (BioGRID) [PMID 33961781]; EFNB1 (BioGRID) [PMID 33961781]; ELAVL1 (BioGRID) [PMID 19322201]; ELF2 (BioGRID) [PMID 33961781]; EPHA4 (BioGRID) [PMID 33961781].
CTLA4 interacts with FAR2 (BioGRID) [PMID 33961781]; FGFR3 (BioGRID) [PMID 33961781]; FOXM1 (BioGRID) [PMID 33961781]; FUT4 (BioGRID) [PMID 33961781]; FUT8 (BioGRID) [PMID 33961781]; FYN (IntAct/BioGRID/HPRD) [PMID 9712716, 25241761]; GOLGA2 (BioGRID) [PMID 33961781]; GOLIM4 (BioGRID) [PMID 33961781]; GOLM1 (BioGRID) [PMID 33961781]; GOSR1 (BioGRID) [PMID 33961781]; HGS (BioGRID) [PMID 33961781]; IFNAR1 (BioGRID) [PMID 33961781]; IGSF8 (BioGRID) [PMID 33961781]; IL10RB (BioGRID) [PMID 33961781]; IL13RA1 (BioGRID) [PMID 33961781]; IQCB1 (BioGRID) [PMID 33961781]; JAG2 (BioGRID) [PMID 33961781]; JAK2 (BIND/BioGRID/HPRD) [PMID 10842319]; KHNYN (BioGRID) [PMID 33961781]; KIT (BioGRID) [PMID 33961781]; LAX1 (IntAct) [PMID 24515439]; LCK (BioGRID/HPRD) [PMID 9712716]; LEMD3 (BioGRID) [PMID 33961781]; LETMD1 (BioGRID) [PMID 33961781]; LPAR1 (BioGRID) [PMID 33961781].
CTLA4 interacts with LRBA (IntAct/DIP/BioGRID) [PMID 26206937, 33961781]; LRP10 (BioGRID) [PMID 33961781]; LRP12 (BioGRID) [PMID 33961781]; LYN (BioGRID/HPRD) [PMID 9712716]; MALL (IntAct/BioGRID) [PMID 32296183]; MFAP3 (BioGRID) [PMID 33961781]; MGA (BioGRID) [PMID 33961781]; MINDY1 (BioGRID) [PMID 33961781]; MPZL1 (BioGRID) [PMID 33961781]; MYADM (BioGRID) [PMID 33961781]; MYO19 (BioGRID) [PMID 33961781]; NEO1 (BioGRID) [PMID 33961781]; NFRKB (BioGRID) [PMID 33961781]; NOC4L (BioGRID) [PMID 33961781]; NOP14 (BioGRID) [PMID 33961781]; NRP1 (BioGRID) [PMID 33961781]; NSUN3 (BioGRID) [PMID 33961781]; NUS1 (BioGRID) [PMID 33961781]; OCLN (BioGRID) [PMID 33961781]; PEX6 (BioGRID) [PMID 33961781]; PIK3R1 (IntAct/HPRD) [PMID 7807015, 9398332, 9813138]; PLEKHB1 (BioGRID) [PMID 33961781]; PNPLA6 (BioGRID) [PMID 33961781]; PODXL2 (BioGRID) [PMID 33961781]; POM121 (BioGRID) [PMID 33961781].
CTLA4 interacts with POM121C (BioGRID) [PMID 33961781]; PPP2R5A (BioGRID/HPRD) [PMID 11994459]; PTPN11 (HPRD) [PMID 8638161]; PTPN2 (BioGRID) [PMID 33961781]; PTPRS (BioGRID) [PMID 33961781]; PTPRU (BioGRID) [PMID 33961781]; RAB39B (BioGRID) [PMID 33961781]; RAB8A (IntAct) [PMID 24515439]; RAPGEF1 (IntAct) [PMID 24396067]; RBFA (BioGRID) [PMID 33961781]; RHBDD1 (BioGRID) [PMID 33961781]; RNF149 (BioGRID) [PMID 33961781]; ROBO1 (BioGRID) [PMID 33961781]; SDK2 (BioGRID) [PMID 33961781]; SGCE (BioGRID) [PMID 33961781]; SLC25A17 (BioGRID) [PMID 33961781]; SLC25A51 (BioGRID) [PMID 33961781]; SLC26A2 (BioGRID) [PMID 33961781]; SLC35F5 (BioGRID) [PMID 33961781]; SLC39A1 (BioGRID) [PMID 33961781]; STAT5A (IntAct/BioGRID/HPRD) [PMID 16476059, 25241761]; STAT5B (IntAct/BioGRID/HPRD) [PMID 16476059, 25241761]; SUPT7L (BioGRID) [PMID 33961781]; TADA1 (BioGRID) [PMID 33961781]; TAF5L (BioGRID) [PMID 33961781].
CTLA4 interacts with TAF6L (BioGRID) [PMID 33961781]; TMEM120A (BioGRID) [PMID 33961781]; TMEM120B (BioGRID) [PMID 33961781]; TMEM218 (IntAct/BioGRID) [PMID 32296183]; TNFSF9 (BioGRID) [PMID 33961781]; TOM1L1 (BioGRID) [PMID 33961781]; TRIM25 (IntAct) [PMID 24515439]; TXK (HPRD) [PMID 9813138]; UBB (BioGRID) [PMID 33961781]; UBXN1 (BioGRID) [PMID 33961781]; ULBP3 (BioGRID) [PMID 33961781]; VANGL2 (BioGRID) [PMID 33961781]; VPS36 (BioGRID) [PMID 33961781]; XPR1 (BioGRID) [PMID 33961781]; ZDHHC18 (BioGRID) [PMID 33961781]; ZRANB3 (BioGRID) [PMID 33961781].